Organism: Canis lupus familiaris
Source: Gene Ontology annotations
Aspect: molecular function
Evidence codes: IBA biological aspect of ancestor; IEA electronic annotation

Genes annotated directly (1):
- PMVK: enables, IEA; IBA

GO term: phosphomevalonate kinase activity
Catalysis of the reaction: (R)-5-phosphomevalonate + ATP = (R)-5-diphosphomevalonate + ADP + H+.
Identifier: GO:0004631
Parent terms: is a kinase activity; is a phosphotransferase activity, phosphate group as acceptor
